Lehman syndrome
Homo sapiens, Enrichr library Rare Diseases AutoRIF Gene Lists

Set type: genes associated with a disease
Resource: https://amp.pharm.mssm.edu/geneshot/

Genes (16):
ALMS1 APC BGLAP CHD4 FMR1 HDAC1 NF1 NOTCH2 NOTCH3 PHF6 RBBP4 SIN3A TNF TNFRSF11B TNFSF11 VPS13B
